Relations of Homo sapiens LONP1 in curated interaction databases, through Pathway Commons

LONP1 interacts with A2M (IntAct/BioGRID) [PMID 21163940]; AARS2 (BioGRID) [PMID 34079125]; ABCB7 (BioGRID) [PMID 32877691]; ABHD10 (BioGRID) [PMID 33961781]; ACAD9 (BioGRID) [PMID 32877691]; ACAT1 (BioGRID) [PMID 32877691]; ACE2 (BioGRID) [PMID 34709727]; ACOT1 (BioGRID) [PMID 32877691]; ACOT2 (BioGRID) [PMID 32877691]; ACSF3 (BioGRID) [PMID 33961781]; ADRB2 (BioGRID) [PMID 23798571]; AFG3L2 (BioGRID) [PMID 32877691]; AGPS (BioGRID) [PMID 31536960]; AK4 (BioGRID) [PMID 32877691]; ALAS1 (BioGRID) [PMID 32877691]; AMBRA1 (BioGRID) [PMID 30166453]; ANKRD17 (BioGRID) [PMID 35271311]; ANLN (BioGRID) [PMID 31586073]; ANPEP (BioGRID) [PMID 34709727]; APOE (BioGRID) [PMID 21163940, 31536960]; ARF6 (BioGRID) [PMID 34079125]; ARHGAP1 (BioGRID) [PMID 35831314]; ARMC5 (BioGRID) [PMID 35687106]; ARMC8 (BioGRID) [PMID 29911972]; ARMCX3 (BioGRID) [PMID 31536960].
LONP1 interacts with ASPH (BioGRID) [PMID 31536960]; ATAD3A (BioGRID) [PMID 32877691]; ATG101 (IntAct/BioGRID) [PMID 20562859]; ATL3 (IntAct/BioGRID) [PMID 26496610]; ATP2A2 (BioGRID) [PMID 31536960]; ATP5F1B (BioGRID) [PMID 31536960, 32877691]; ATP5MG (BioGRID) [PMID 32877691]; ATP5PB (BioGRID) [PMID 32877691]; ATP5PD (BioGRID) [PMID 32877691]; ATP5PF (BioGRID) [PMID 32877691]; ATP5PO (BioGRID) [PMID 32877691]; ATP6V1A (BioGRID) [PMID 31536960]; ATP6V1E1 (BioGRID) [PMID 31536960]; ATPAF1 (BioGRID) [PMID 32877691]; AUH (BioGRID) [PMID 32877691]; AURKAIP1 (IntAct/BioGRID) [PMID 29568061, 33961781]; AURKB (IntAct/BioGRID) [PMID 32707033]; BCKDHA (BioGRID) [PMID 31536960]; BCS1L (BioGRID) [PMID 32877691]; BIRC3 (BioGRID) [PMID 30948266]; BMI1 (IntAct) [PMID 34316702]; BRD4 (BioGRID) [PMID 32416067]; BSG (BioGRID) [PMID 34709727]; C11orf52 (BioGRID) [PMID 34079125]; C1QBP (BioGRID) [PMID 22904065, 32877691].
LONP1 interacts with C1orf94 (BioGRID) [PMID 33961781]; C6orf15 (BioGRID) [PMID 33961781]; C9orf78 (BioGRID) [PMID 35241646]; CANX (BioGRID) [PMID 31536960]; CAPZB (BioGRID) [PMID 35271311]; CARS2 (BioGRID) [PMID 32877691]; CCDC69 (BioGRID) [PMID 33961781]; CCDC90B (BioGRID) [PMID 32877691]; CCT2 (BioGRID) [PMID 35831314]; CCT3 (BioGRID) [PMID 35831314]; CCT7 (BioGRID) [PMID 35831314]; CDC37 (IntAct/BioGRID) [PMID 21163940]; CDC42 (BioGRID) [PMID 31478661, 31871319]; CEP162 (IntAct/BioGRID) [PMID 26638075]; CEP164 (IntAct/BioGRID) [PMID 26638075]; CFAP107 (BioGRID) [PMID 33961781]; CFAP68 (BioGRID) [PMID 33961781]; CFL2 (BioGRID) [PMID 32877691]; CFTR (IntAct) [PMID 36012204]; CHMP4B (BioGRID) [PMID 31586073]; CIMAP1C (BioGRID) [PMID 33961781]; CIT (BioGRID) [PMID 31586073]; CLEC4D (BioGRID) [PMID 34709727]; CLEC4E (BioGRID) [PMID 34709727]; CLPB (IntAct/BioGRID) [PMID 24520911, 32877691].
LONP1 interacts with CLPP (BioGRID) [PMID 32628020]; CLPX (BioGRID) [PMID 26344197, 32877691]; CLTA (BioGRID) [PMID 34079125]; CNTRL (IntAct/BioGRID) [PMID 26638075]; COIL (BioGRID) [PMID 34079125]; COQ2 (IntAct/BioGRID) [PMID 29128334]; COQ8A (IntAct/BioGRID) [PMID 32707033]; COQ8B (IntAct/BioGRID) [PMID 32707033]; CORO1C (BioGRID) [PMID 31536960]; COX4I1 (BioGRID) [PMID 32877691]; COX5A (BioGRID) [PMID 32877691]; COX8A (BioGRID) [PMID 34079125]; CS (BioGRID) [PMID 32877691, 34079125]; CTSL (BioGRID) [PMID 34709727]; CUL1 (IntAct/BioGRID) [PMID 21145461]; CUL7 (BioGRID) [PMID 24711643]; CYC1 (BioGRID) [PMID 31536960]; CYP2C8 (IntAct/BioGRID) [PMID 21163940]; DALRD3 (BioGRID) [PMID 33961781]; DAP3 (BioGRID) [PMID 32877691]; DCAF12L2 (IntAct/BioGRID) [PMID 28514442, 33961781]; DCAF4 (IntAct/BioGRID) [PMID 28514442, 33961781]; DCAF4L1 (BioGRID) [PMID 33961781]; DCAF4L2 (BioGRID) [PMID 33961781]; DCAF5 (BioGRID) [PMID 33961781].
LONP1 interacts with DCTN1 (IntAct/BioGRID) [PMID 26638075]; DDX28 (BioGRID) [PMID 33961781]; DEPDC1B (BioGRID) [PMID 32203420]; DLST (BioGRID) [PMID 32877691]; DNAJA1 (BioGRID) [PMID 36269765]; DNAJB11 (BioGRID) [PMID 35831314]; DNAJC3 (BioGRID) [PMID 35831314]; DPP4 (BioGRID) [PMID 34709727]; DYNC1H1 (BioGRID) [PMID 22939629]; E2F4 (BioGRID) [PMID 35253629]; ECHS1 (BioGRID) [PMID 32877691, 33961781]; ECSIT (IntAct/BioGRID) [PMID 21163940]; EEF2 (BioGRID) [PMID 31536960]; EFTUD2 (BioGRID) [PMID 28515276]; EGFR (IntAct/BioGRID) [PMID 24797263, 28065597, 34591612]; EMC1 (BioGRID) [PMID 27342126]; EMC2 (BioGRID) [PMID 27342126, 31536960]; EMC4 (BioGRID) [PMID 31536960]; EMC8 (BioGRID) [PMID 31536960]; EMD (BioGRID) [PMID 34079125]; ERN2 (IntAct/BioGRID) [PMID 32707033]; ESD (BioGRID) [PMID 35271311]; ESR2 (IntAct/BioGRID) [PMID 21182203, 29509190]; ETFB (BioGRID) [PMID 32877691]; EXD2 (BioGRID) [PMID 32877691].
LONP1 interacts with FASTKD5 (BioGRID) [PMID 32877691]; FBXL15 (BioGRID) [PMID 33961781]; FBXO11 (BioGRID) [PMID 33961781]; FBXW7 (BioGRID) [PMID 33658012]; FGL1 (BioGRID) [PMID 33961781]; FLNC (BioGRID) [PMID 35831314]; FLT1 (IntAct/BioGRID) [PMID 35384245]; FLT3 (IntAct/BioGRID) [PMID 35384245]; FLT4 (IntAct/BioGRID) [PMID 35384245]; FOXF2 (BioGRID) [PMID 33961781]; FOXRED1 (IntAct/BioGRID) [PMID 28514442, 33961781]; FURIN (BioGRID) [PMID 34709727]; GATA1 (IntAct/BioGRID) [PMID 35140242]; GATA2 (IntAct/BioGRID) [PMID 35140242]; GATA3 (IntAct/BioGRID) [PMID 35140242]; GATB (BioGRID) [PMID 32877691]; GATD3 (BioGRID) [PMID 32877691]; GCAT (IntAct/BioGRID) [PMID 26186194, 28514442, 33961781]; GCDH (BioGRID) [PMID 32877691]; GCM1 (IntAct/BioGRID) [PMID 35140242]; GFM1 (BioGRID) [PMID 32877691]; GIGYF1 (BioGRID) [PMID 33961781]; GLI3 (IntAct/BioGRID) [PMID 35140242]; GLS (BioGRID) [PMID 32877691]; GRSF1 (BioGRID) [PMID 32877691].
LONP1 interacts with GUF1 (BioGRID) [PMID 32877691]; H2BC21 (BioGRID) [PMID 35271311]; HDAC4 (BioGRID) [PMID 27684187]; HDHD3 (BioGRID) [PMID 33961781]; HEATR3 (BioGRID) [PMID 35271311]; HEXA (BioGRID) [PMID 35831314]; HINT2 (BioGRID) [PMID 32877691]; HMGCS1 (BioGRID) [PMID 35831314]; HMOX2 (BioGRID) [PMID 31536960]; HNRNPH1 (BioGRID) [PMID 35271311]; HOXB8 (BioGRID) [PMID 33961781]; HOXC8 (BioGRID) [PMID 33961781]; HSD17B10 (BioGRID) [PMID 32877691]; HSDL2 (BioGRID) [PMID 32877691]; HSP90AA1 (BioGRID) [PMID 36269765]; HSPA8 (BioGRID) [PMID 36269765]; HSPD1 (IntAct/BioGRID) [PMID 29568061]; HSPE1 (BioGRID) [PMID 32877691]; HTRA4 (IntAct/BioGRID) [PMID 31470122]; IARS2 (BioGRID) [PMID 32877691]; IBA57 (BioGRID) [PMID 32877691]; IFIT3 (IntAct/BioGRID) [PMID 21163940]; IFIT5 (IntAct/BioGRID) [PMID 21163940]; IFITM1 (BioGRID) [PMID 34709727]; IFITM3 (BioGRID) [PMID 34709727].
LONP1 interacts with IGF1R (IntAct/BioGRID) [PMID 35384245]; ILK (IntAct/BioGRID) [PMID 23455922, 32707033]; IMMP1L (IntAct/BioGRID) [PMID 31617661]; IMMT (BioGRID) [PMID 32877691]; ITGA4 (BioGRID) [PMID 22623428]; ITLN2 (BioGRID) [PMID 33961781]; JAK3 (IntAct/BioGRID) [PMID 32707033]; JUN (IntAct) [PMID 25609649]; KGD4 (BioGRID) [PMID 32877691]; KIF14 (BioGRID) [PMID 31586073]; KIF20A (BioGRID) [PMID 31586073]; KIF23 (BioGRID) [PMID 31586073]; KLHDC8A (IntAct/BioGRID) [PMID 28514442, 33961781]; KLHL33 (BioGRID) [PMID 33961781]; KRT18 (BioGRID) [PMID 35831314]; KRTAP13-2 (BioGRID) [PMID 33961781]; KRTAP15-1 (BioGRID) [PMID 33961781]; LACTB (BioGRID) [PMID 31536960, 32877691]; LAMTOR1 (BioGRID) [PMID 34079125]; LAMTOR2 (BioGRID) [PMID 31536960]; LATS2 (IntAct/BioGRID) [PMID 24255178, 32707033]; LETM1 (BioGRID) [PMID 32877691]; LMNA (BioGRID) [PMID 32344865]; LOXL4 (IntAct/BioGRID) [PMID 21163940]; LRPPRC (IntAct/BioGRID) [PMID 26496610, 31536960, 32877691].
LONP1 interacts with LRRC8E (BioGRID) [PMID 33961781]; LYPLAL1 (BioGRID) [PMID 32877691]; LYRM7 (BioGRID) [PMID 32877691]; MAGEA3 (BioGRID) [PMID 31267705]; MAP2K7 (IntAct/BioGRID) [PMID 32707033]; MAP3K3 (IntAct) [PMID 14743216]; MAP4K1 (IntAct/BioGRID) [PMID 32707033]; MAP7 (BioGRID) [PMID 33961781]; MAPK6 (IntAct/BioGRID) [PMID 26972000]; MAPT (IntAct) [PMID 35063084]; MAST1 (IntAct/BioGRID) [PMID 21163940]; MCUR1 (BioGRID) [PMID 32877691]; MDH2 (BioGRID) [PMID 32877691]; MET (IntAct/BioGRID) [PMID 35384245]; METTL17 (BioGRID) [PMID 32877691]; MGST3 (IntAct) [PMID 29568061]; MINK1 (IntAct/BioGRID) [PMID 32707033]; MKI67 (IntAct/BioGRID) [PMID 26949251]; MKLN1 (IntAct/BioGRID) [PMID 27173435]; MKRN2 (BioGRID) [PMID 35831314]; MMAB (BioGRID) [PMID 32877691]; MME (IntAct/BioGRID) [PMID 17342744]; MRM1 (BioGRID) [PMID 29568061]; MRM2 (BioGRID) [PMID 33961781]; MRPL10 (BioGRID) [PMID 33961781].
LONP1 interacts with MRPL12 (BioGRID) [PMID 32877691]; MRPL20 (BioGRID) [PMID 32877691]; MRPL21 (BioGRID) [PMID 32877691]; MRPL23 (BioGRID) [PMID 33961781]; MRPL3 (BioGRID) [PMID 32877691]; MRPL37 (BioGRID) [PMID 33961781]; MRPL4 (IntAct/BioGRID) [PMID 28514442, 33961781]; MRPL43 (BioGRID) [PMID 32877691]; MRPL44 (BioGRID) [PMID 32877691]; MRPL45 (BioGRID) [PMID 32877691]; MRPL50 (BioGRID) [PMID 32877691]; MRPL58 (IntAct/BioGRID) [PMID 20186120]; MRPS10 (BioGRID) [PMID 32877691]; MRPS14 (BioGRID) [PMID 32877691]; MRPS17 (BioGRID) [PMID 32877691]; MRPS18B (BioGRID) [PMID 32877691]; MRPS2 (BioGRID) [PMID 32877691, 33961781]; MRPS22 (BioGRID) [PMID 32877691]; MRPS23 (BioGRID) [PMID 32877691]; MRPS24 (IntAct/BioGRID) [PMID 28514442, 32877691, 33961781]; MRPS25 (BioGRID) [PMID 32877691]; MRPS26 (BioGRID) [PMID 32877691, 33961781]; MRPS27 (BioGRID) [PMID 32877691]; MRPS28 (BioGRID) [PMID 32877691]; MRPS31 (BioGRID) [PMID 32877691].
LONP1 interacts with MRPS33 (BioGRID) [PMID 32877691]; MRPS34 (BioGRID) [PMID 32877691]; MRPS35 (BioGRID) [PMID 32877691]; MRPS5 (BioGRID) [PMID 32877691]; MRPS6 (BioGRID) [PMID 32877691]; MRPS7 (BioGRID) [PMID 32877691]; MRPS9 (BioGRID) [PMID 32877691]; MRRF (BioGRID) [PMID 32877691]; MT-CO2 (BioGRID) [PMID 32877691]; MTG1 (BioGRID) [PMID 32877691]; MTG2 (BioGRID) [PMID 32877691]; MTIF2 (BioGRID) [PMID 32877691]; MTMR11 (IntAct/BioGRID) [PMID 27880917]; MTNAP1 (BioGRID) [PMID 32877691]; MTRF1L (BioGRID) [PMID 32877691]; MYC (IntAct/BioGRID) [PMID 17314511, 29467282]; NCBP2 (IntAct) [PMID 32960270]; NDUFA12 (BioGRID) [PMID 32877691]; NDUFA2 (BioGRID) [PMID 32877691]; NDUFA5 (BioGRID) [PMID 32877691]; NDUFA6 (BioGRID) [PMID 32877691]; NDUFA7 (BioGRID) [PMID 32877691]; NDUFA9 (BioGRID) [PMID 31536960, 32877691]; NDUFAF2 (BioGRID) [PMID 32877691]; NDUFAF3 (BioGRID) [PMID 32877691].
LONP1 interacts with NDUFAF4 (BioGRID) [PMID 32877691]; NDUFAF7 (BioGRID) [PMID 32877691]; NDUFS1 (BioGRID) [PMID 31536960, 32877691]; NDUFS2 (BioGRID) [PMID 32877691]; NDUFS3 (BioGRID) [PMID 31536960, 32877691]; NDUFS4 (BioGRID) [PMID 32877691]; NDUFS6 (BioGRID) [PMID 32877691]; NDUFS7 (IntAct/BioGRID) [PMID 24344204, 28514442, 31536960, 32877691, 33961781]; NDUFS8 (BioGRID) [PMID 31536960, 32877691]; NDUFV1 (BioGRID) [PMID 31536960, 32877691]; NDUFV2 (BioGRID) [PMID 31536960, 32877691]; NDUFV3 (BioGRID) [PMID 32877691]; NEU4 (IntAct/BioGRID) [PMID 28514442, 33961781]; NFIC (BioGRID) [PMID 35831314]; NFKBID (BioGRID) [PMID 33961781]; NFS1 (BioGRID) [PMID 32877691]; NGEF (BioGRID) [PMID 32203420]; NIN (BioGRID) [PMID 28718761]; NIPSNAP1 (BioGRID) [PMID 32877691]; NIPSNAP2 (BioGRID) [PMID 20562859]; NIPSNAP3A (BioGRID) [PMID 33961781]; NKX2-5 (IntAct/BioGRID) [PMID 35140242]; NME4 (BioGRID) [PMID 32877691]; NNT (BioGRID) [PMID 31536960, 32877691]; NR2C2 (BioGRID) [PMID 30463901].
LONP1 interacts with NRP1 (BioGRID) [PMID 34709727]; NSUN2 (BioGRID) [PMID 35831314]; NT5C3A (IntAct/BioGRID) [PMID 30833792]; NTRK1 (BioGRID) [PMID 25921289]; NUDT5 (BioGRID) [PMID 35831314]; OCIAD1 (BioGRID) [PMID 32877691]; OFD1 (IntAct/BioGRID) [PMID 26638075]; OGDH (BioGRID) [PMID 32877691]; OXA1L (BioGRID) [PMID 32877691]; P4HA1 (BioGRID) [PMID 31536960]; PAK6 (IntAct/BioGRID) [PMID 32707033]; PCED1A (BioGRID) [PMID 33961781]; PCK2 (BioGRID) [PMID 33961781]; PDE12 (BioGRID) [PMID 33961781]; PDHA1 (BioGRID) [PMID 34079125]; PDK1 (IntAct/BioGRID) [PMID 29568061, 32877691]; PDK3 (BioGRID) [PMID 32877691]; PDK4 (IntAct/BioGRID) [PMID 32707033]; PEX3 (BioGRID) [PMID 34079125]; PFDN2 (BioGRID) [PMID 35831314]; PHB1 (BioGRID) [PMID 32877691]; PHB2 (BioGRID) [PMID 32877691]; PIH1D1 (BioGRID) [PMID 28515276]; PLA2G2D (BioGRID) [PMID 33961781]; PLCB3 (BioGRID) [PMID 35831314].
LONP1 interacts with PLEKHA4 (BioGRID) [PMID 31091453]; PMPCA (BioGRID) [PMID 32877691]; PNPLA4 (BioGRID) [PMID 33961781]; PNPLA8 (BioGRID) [PMID 32877691]; PNPT1 (BioGRID) [PMID 32877691]; POLDIP2 (BioGRID) [PMID 32877691]; PON2 (BioGRID) [PMID 31536960]; POR (BioGRID) [PMID 31536960]; PPP2R2C (IntAct/BioGRID) [PMID 28330616]; PRC1 (BioGRID) [PMID 31586073]; PRKCG (IntAct/BioGRID) [PMID 31980649]; PRKN (BioGRID) [PMID 35509820]; PRNP (BioGRID) [PMID 36543142]; PRR27 (BioGRID) [PMID 33961781]; PSMA3 (BioGRID) [PMID 22079093]; PSMC4 (BioGRID) [PMID 26344197]; PSMC5 (BioGRID) [PMID 26344197]; PTCD3 (BioGRID) [PMID 32877691]; PXN (IntAct/BioGRID) [PMID 31980649]; PYCR1 (BioGRID) [PMID 32877691]; PYCR2 (BioGRID) [PMID 32877691]; QRSL1 (BioGRID) [PMID 32877691]; RAB13 (BioGRID) [PMID 32877691]; RAB2A (BioGRID) [PMID 34079125]; RAC1 (BioGRID) [PMID 31871319].
LONP1 interacts with RAC2 (BioGRID) [PMID 31871319]; RAC3 (BioGRID) [PMID 31871319]; RAF1 (IntAct/BioGRID) [PMID 32707033]; RASL10B (IntAct/BioGRID) [PMID 28514442, 33961781]; RBM14 (BioGRID) [PMID 35271311]; RC3H2 (BioGRID) [PMID 30209976]; RCC1L (BioGRID) [PMID 33961781]; RCN2 (BioGRID) [PMID 31536960]; RECQL4 (BioGRID) [PMID 29229926]; RHOA (BioGRID) [PMID 31871319]; RHOB (BioGRID) [PMID 31871319]; RHOBTB1 (BioGRID) [PMID 31871319]; RHOBTB2 (BioGRID) [PMID 31871319]; RHOC (BioGRID) [PMID 31871319]; RHOD (BioGRID) [PMID 31871319]; RHOF (BioGRID) [PMID 31871319]; RHOG (BioGRID) [PMID 31871319]; RHOH (BioGRID) [PMID 31871319]; RHOJ (BioGRID) [PMID 31871319]; RHOU (BioGRID) [PMID 31871319]; RHOV (BioGRID) [PMID 31871319]; RND1 (BioGRID) [PMID 31871319]; RND2 (BioGRID) [PMID 31871319]; RND3 (BioGRID) [PMID 31871319]; RNF32 (IntAct/BioGRID) [PMID 21163940].
LONP1 interacts with RNMT (BioGRID) [PMID 35831314]; ROCK1 (BioGRID) [PMID 35831314]; RPGRIP1L (IntAct/BioGRID) [PMID 26638075]; RPRD1B (BioGRID) [PMID 35831314]; RPS15A (BioGRID) [PMID 32877691]; RPS27L (BioGRID) [PMID 32877691]; RPUSD3 (BioGRID) [PMID 33961781]; RTN4IP1 (BioGRID) [PMID 32877691]; SAMM50 (BioGRID) [PMID 32877691]; SAXO5 (IntAct/BioGRID) [PMID 28514442, 33961781]; SF3B1 (BioGRID) [PMID 26344197]; SFPQ (BioGRID) [PMID 33961781]; SFXN1 (BioGRID) [PMID 34079125]; SH3GL3 (IntAct/BioGRID) [PMID 31980649]; SHMT2 (BioGRID) [PMID 32877691]; SIK1 (IntAct/BioGRID) [PMID 32707033]; SIRT4 (IntAct) [PMID 25525879]; SIRT7 (BioGRID) [PMID 22586326]; SLC25A12 (BioGRID) [PMID 32877691]; SLC25A4 (BioGRID) [PMID 32877691]; SLC25A46 (BioGRID) [PMID 32877691]; SLC2A1 (BioGRID) [PMID 32877691]; SLC30A9 (BioGRID) [PMID 32877691]; SLIRP (BioGRID) [PMID 32877691]; SMARCB1 (IntAct) [PMID 30108113].
LONP1 interacts with SOX2 (IntAct/BioGRID) [PMID 23667531]; SPMIP6 (IntAct/BioGRID) [PMID 28514442, 33961781]; SPMIP8 (BioGRID) [PMID 33961781]; SQOR (BioGRID) [PMID 31536960]; SRMS (IntAct/BioGRID) [PMID 32707033]; SSBP1 (BioGRID) [PMID 32877691]; STIP1 (BioGRID) [PMID 33239621]; STK38L (IntAct) [PMID 30108113]; STOML2 (BioGRID) [PMID 32877691]; STPG3 (IntAct/BioGRID) [PMID 26186194, 28514442, 33961781]; SUCLA2 (BioGRID) [PMID 32877691]; SUCLG1 (BioGRID) [PMID 32877691]; SYNE3 (BioGRID) [PMID 34079125]; TACO1 (BioGRID) [PMID 32877691]; TAF1C (BioGRID) [PMID 33961781]; TAF6 (BioGRID) [PMID 35831314]; TATDN1 (BioGRID) [PMID 26344197]; TBRG4 (BioGRID) [PMID 32877691]; TCP1 (BioGRID) [PMID 35831314]; TFAM (IntAct) [PMID 25574826]; THEM4 (BioGRID) [PMID 32877691]; TIMM44 (BioGRID) [PMID 32877691]; TLN1 (BioGRID) [PMID 35831314]; TM9SF3 (BioGRID) [PMID 32877691]; TMPRSS11B (BioGRID) [PMID 34709727].
LONP1 interacts with TMPRSS2 (BioGRID) [PMID 34709727]; TMPRSS4 (BioGRID) [PMID 34709727]; TNIK (IntAct/BioGRID) [PMID 32707033]; TOP3B (BioGRID) [PMID 34709727]; TPP1 (BioGRID) [PMID 31536960]; TRAP1 (BioGRID) [PMID 34079125]; TRIM25 (BioGRID) [PMID 29117863]; TRIM67 (BioGRID) [PMID 36215168]; TRMT10C (BioGRID) [PMID 32877691]; TRMT61B (IntAct/BioGRID) [PMID 29568061]; TRMU (BioGRID) [PMID 33961781]; TRUB2 (BioGRID) [PMID 32877691]; TSC22D1 (IntAct) [PMID 17353931]; TSFM (BioGRID) [PMID 32877691]; TUBG1 (IntAct/BioGRID) [PMID 23443559, 29568061]; TUBG2 (BioGRID) [PMID 33961781]; TULP2 (BioGRID) [PMID 33961781]; UBAC2 (BioGRID) [PMID 32877691]; UHMK1 (IntAct/BioGRID) [PMID 32707033]; UPF3A (IntAct/BioGRID) [PMID 28514442]; UQCRC2 (BioGRID) [PMID 31536960]; UQCRFS1 (BioGRID) [PMID 33961781]; UQCRH (BioGRID) [PMID 31536960]; USP2 (IntAct/BioGRID) [PMID 19615732]; VCAM1 (IntAct) [PMID 22623428].
LONP1 interacts with VCP (BioGRID) [PMID 31536960]; VIRMA (BioGRID) [PMID 29507755]; VWA8 (BioGRID) [PMID 32877691]; WDR5 (BioGRID) [PMID 33022573]; WDR76 (BioGRID) [PMID 31353912]; YARS1 (BioGRID) [PMID 32877691]; ZDHHC5 (IntAct) [PMID 31402609]; ZRANB1 (BioGRID) [PMID 35944360].